# glucosidase activity

Organism: Canis lupus familiaris
Source: Gene Ontology annotations
Aspect: molecular function
Evidence codes: IEA electronic annotation

Catalysis of the hydrolysis of glucosyl compounds, substances containing a group derived from a cyclic form of glucose or a glucose derivative.

Genes annotated directly (1):
- MOGS (mannosyl-oligosaccharide glucosidase): enables, IEA

Further genes annotated to more specific terms (13):
AGL GAA GANAB GANC GBA1 GBA2 GBA3 LCT LCTL MGAM MGAM2 PGGHG SI

Identifier: GO:0015926
Parent terms: is a hydrolase activity, hydrolyzing O-glycosyl compounds
Child terms with annotated genes: beta-glucosidase activity (5); protein-glucosylgalactosylhydroxylysine glucosidase activity (1); alpha-glucosidase activity (8)
